Organism: Homo sapiens
Source: ChEA3 tissue library, other lower GI
Content: genes co-expressed with the factor in samples of this tissue

Co-expressed genes (300):
RP11-89K10.2, CCDC178, AC005357.1, RP11-673E1.3, ECEL1P2, AC104306.1, CLECL1, DRGX, RP11-791G16.4, RBMX2P5, RP11-157D18.2, AC012493.1, RP11-79C6.1, CMB9-14B22.1, TRBV23-1, AC079753.5, RP13-824C8.2, SLC24A5, RP11-697E2.7, RAB39B, EEF1A1P31, RP11-369G6.2, FANCD2P2, BNIP3P38, CTC-559E9.12,
NPM1P4, CTC-260E6.9, ZMYND12, NDUFAF4P2, SASS6, RP3-407E4.4, CUZD1, OR7E148P, RP11-795A2.3, RPS3AP3, AC022182.2, HNRNPA1P4, AMD1P1, AL356289.1, HMGN2P11, MTCO2P8, RP11-320P11.1, EDDM3B, GAPDHP23, BNIP3P15, RP11-89C3.2, RP11-831F12.3, AC087650.1, DDX43, FCF1P10,
TMPRSS11CP, RP11-809H16.3, DUS4L, MYOG, MTCO2P17, AC007204.3, CCDC158, RPL29P14, SHROOM4, SUB1P1, IL12B, NME9, RPL19P18, RP11-927P21.9, ZNF215, PURG, AC026369.1, AMD1P2, HMGN1P13, RP11-694O4.1, DDX55P1, FGF8, CLUL1, DEFB107A, RP11-478C6.5,
RP11-420K14.3, AGPS-DT, AK3P2, AKR1C4, PMCH, CTC-232H10.1, RUMY2, RP11-753C18.8, DEPDC1, RP11-746P2.3, RP3-435K13.1, SUMO1P2, RP11-111F16.2, CCNE2, RP11-142C4.4, AK6, TEX11, ZNF849P, MTATP6P16, RP11-568K15.2, MCIDAS, RP11-293D9.2, UBE2Q2P10, SYCP2L, USP44,
RPL4P2, CENPH, RNF103-CHMP3, SUB1P4, AC078899.4, YJEFN3, RP11-35D5.4, FUT9, KB-1042C11.1, OR11H6, FBXL21P, AP000295.9, ZNF729, RP11-401G5.1, VN1R20P, RP13-228J13.6, CHRNA9, LLNLF-191C12.1, MTCO3P8, METTL23, MT-ATP8, TMEM67, RP11-451F20.1, RP11-478C6.6, TRIM64B,
NUCKS1, MTND4P26, AP000362.1, PNLDC1, POM121L8P, EEF1A1P37, DEFB107B, CETN4P, PLCZ1, TEX26, SIAH3, RP11-122G18.9, SCGB1D5P, CENPK, RP11-18M17.1, VN1R93P, HMGB1, RP11-1084A12.1, ZNF840P, MS4A6E, AC005008.3, NOL8P1, RP11-573M3.4, RP11-74D3.2, DPH3P2,
UBE2FP3, CXADRP2, AC009541.1, DBX2, ZNF663P, CTB-31C7.3, CCNT2P1, RP11-707E21.1, MTCO3P17, OR7E129P, AC026248.1, TRIM60P19, P2RY14, RSL24D1P8, RP11-175P13.3, ASNSP3, OR51B3P, AADAT, RP11-216F5.1, GLRB, AC005682.6, ARL5AP3, RP11-609L3.2, ZDHHC20P3, ADAMTS20,
AC125634.1, ST8SIA6, RP11-243J16.8, AC010153.3, MTPN, NPTX2, AC006116.22, PPP2R2DP1, RP11-397E7.4, TMEM31, MTCO2P16, THAP5P1, LHX9, NME5, STKLD1, SLCO1B7, CTC-260E6.2, TKTL2, RP3-408N23.4, ZNF726, ARL15, RUMY4, OR2AI1P, ATG14, Z95704.3,
FMO8P, TRIM6, RP11-257K9.8, MZT1, SRD5A3P1, DNAJB5P1, RP11-88H1.1, SCOCP1, RPL7L1P8, BNIP3P19, PIGFP1, LRCOL1, RP11-504P24.5, FTH1P23, MTCO1P21, RP11-417B4.3, MSANTD3-TMEFF1, RP11-449H3.1, RP11-161N3.3, AC139103.1, KLF2P1, KCNV2, CRIPAK, YWHAEP3, NEIL3,
LRRIQ3, DCPH1, DPY19L1, RP11-3B12.4, RP11-611L7.2, CYCSP35, SYT14P1, CBLN4, CYCSP34, TMEM263, OR4D9, THAP10, NAP1L1, PDC, LARP7P4, NME8, ZNF670, COX20P2, CD24, SMN2, MARCKS, EIF4A2P1, RPL7P56, ZNF705G, E2F7,
RP11-137L10.5, MTCO1P4, NDUFB4P8, GLYATL2, RP11-959F10.6, RGS22, CH17-262O2.2, RPL21P103, TIMM9P2, POM121L10P, ZDHHC20P1, KIF14, ANKRD20A9P, RP11-50B3.1, AC003002.4, UBE2SP1, NAP1L4P2, RP11-680G24.4, CAP2P1, CTC-338M12.13, RP11-480N24.4, HMMR, DEK, PGRMC1, LANCL3,
RP11-242D8.2, MRPS18CP6, COX6B1P4, SRSF11, CNIH2, RP3-425C14.6, LARP7P2, RP11-173M1.5, HMGB3P17, FBXO5, CDH10, RP11-235D19.4, AL590762.11, RUMY3, RP11-500M8.6, FOXN4, MSTN, SYCP2, CTD-2542C24.14, PHF6, ZNF354A, RP11-210N13.1, RP11-436H11.1, KRT18P18, OR52L1

Transcription factor: SP9 (Sp9 transcription factor)
